Iridogoniodysgenesis dominant type
Homo sapiens, Enrichr library Rare Diseases AutoRIF ARCHS4 Predictions

Set type: genes associated with a disease
Resource: https://amp.pharm.mssm.edu/geneshot/

Genes (200):
SCARF2 PLOD1 SH3BP4 PDZRN3 THY1 WNT5A ITGB5 LGALS1 ADAMTS1 ADAMTS2 COL1A2 PRRX1 CEMIP COL6A2 CYB5R3 SLC12A4 GAS1 LAMB1 ALDH1L2 ANGPTL2 LTBP2 TRAM2 NDST1 C1R LAMB2
MYL9 BDNF THBS1 ANTXR1 P3H1 SH3PXD2A HEG1 PAMR1 GAS6 PSG5 CRIM1 COL8A1 COL5A1 ELN CDC42EP1 NFATC4 JCAD VASN ADAMTS7 TNC TGFB1I1 FBLN1 TWIST1 DKK3 KDELR3
AFAP1 ADAM33 PDLIM7 FOXD1 GPX8 COL1A1 RAB11FIP5 SSC5D CPZ EVA1B CD151 MRGPRF ABL1 CHPF ITGA11 CTHRC1 LOXL1 TEAD1 FKBP9 THBS2 COPZ2 MARVELD1 CD248 GALNT5 TPM2
EMILIN1 BGN CDH11 LAMC1 RECK ACTN1 PTK7 MFAP4 PXDC1 RCN3 POSTN TAGLN RHBDF1 RRAS PDGFRB PODN TIMP2 CREB3L1 B4GALT2 FBLN2 GPC1 PXDN ITGBL1 IRS1 CCN1
NGF SEPTIN11 ISLR SLIT3 ADGRA2 ADAMTS12 FBN1 COL12A1 LTBP1 LOX EXT1 SRPX2 SERPINH1 CCDC80 EFEMP2 ECM1 FSTL1 MXRA7 WNT5B TRIOBP SYDE1 CTIF NTN4 SPARC PARVA
COL16A1 VGLL3 COLEC12 NXN CAVIN1 ADM EHD2 TWIST2 NID1 MYO1C TNFRSF11B COL5A2 MMP2 TUBB6 MFGE8 POFUT2 STC2 P3H3 FZD2 CALD1 GREM1 IGFBP5 DDR2 AEBP1 ARHGEF17
SULF1 PRSS12 MXRA5 COL6A3 EVC COL3A1 FN1 OSR2 FBLN5 FERMT2 COL11A1 BMP1 PCDHGB5 TEAD3 FKBP10 CALU TMEM119 PHLDA3 COL4A2 HDLBP TPM4 MRC2 NID2 LOXL2 SVEP1
LMO7 FNDC1 FAM114A1 LAMA2 KANK2 B3GNT9 LAYN MARCHF4 LRP1 FRMD6 CLMP PCOLCE IGFBP6 MFAP5 VEGFC CCN2 PRRX2 LAMA4 IGFBP4 COL6A1 CKAP4 DENND2B ZNF469 MXRA8 KIRREL1
